Organism: Homo sapiens
Source: GenCC gene-disease validity submissions

Genes (1):
- FBLN5 (fibulin 5): strong (autosomal dominant, Genomics England PanelApp); definitive (autosomal dominant, G2P) PMID:9580666 PMID:9873040; limited (autosomal dominant, PanelApp Australia) PMID:3232707 PMID:11805835

Disease: cutis laxa, autosomal dominant 2
Identifier: MONDO:0013751
